positive regulation of IRE1-mediated unfolded protein response
Mus musculus, Gene Ontology annotations

Any process that activates or increases the frequency, rate or extent of the IRE1-mediated unfolded protein response.

Identifier: GO:1903896
Synonyms: positive regulation of endoplasmic reticulum unfolded protein response; IRE1 signaling; positive regulation of IRE1 branch of UPR; positive regulation of UPR signaling by IRE1 stress sensor; up regulation of endoplasmic reticulum unfolded protein response; IRE1 signaling; up regulation of IRE1 branch of UPR; up regulation of IRE1-mediated unfolded protein response
Parent terms: is a positive regulation of endoplasmic reticulum unfolded protein response; is a regulation of IRE1-mediated unfolded protein response
Regulates: positively regulates IRE1-mediated unfolded protein response
Aspect: biological process
Evidence codes: IEA electronic annotation; ISO sequence orthology; ISS sequence or structural similarity

Genes annotated directly (2):
- Agr2 (anterior gradient 2): involved in, IEA; ISO
- Tmem33 (transmembrane protein 33): involved in, ISS; IEA; ISO
